microRNA set: GLRX3
Species: Homo sapiens
Database: miEAA, NPInter mature

microRNAs (45):
- hsa-miR-1224-3p
- hsa-miR-1226-3p
- hsa-miR-1286
- hsa-miR-1299
- hsa-miR-1304-5p
- hsa-miR-150-3p
- hsa-miR-203a-3p
- hsa-miR-2116-3p
- hsa-miR-25-3p
- hsa-miR-3117-3p
- hsa-miR-3126-3p
- hsa-miR-3131
- hsa-miR-3173-3p
- hsa-miR-3197
- hsa-miR-326
- hsa-miR-330-3p
- hsa-miR-335-3p
- hsa-miR-34a-3p
- hsa-miR-34c-3p
- hsa-miR-365a-3p
- hsa-miR-374b-3p
- hsa-miR-379-3p
- hsa-miR-380-3p
- hsa-miR-384
- hsa-miR-411-3p
- hsa-miR-4251
- hsa-miR-4253
- hsa-miR-4289
- hsa-miR-4303
- hsa-miR-4324
- hsa-miR-4329
- hsa-miR-449a
- hsa-miR-449b-3p
- hsa-miR-526b-3p
- hsa-miR-532-3p
- hsa-miR-544b
- hsa-miR-548f-3p
- hsa-miR-548g-3p
- hsa-miR-554
- hsa-miR-580-3p
- hsa-miR-583
- hsa-miR-611
- hsa-miR-711
- hsa-miR-767-3p
- hsa-miR-873-5p
